Organism: Rattus norvegicus
Source: Alliance of Genome Resources disease annotations
Further genes annotated only to more specific terms: 736
Evidence codes: IDA direct assay; IEA electronic annotation; IEP expression pattern; IMP mutant phenotype

Associated genes (314):
- Abat: implicated, IDA PMID:10375453
- Abcc5: marker, IEP PMID:16997484
- Abcg2: marker, IEP PMID:18451542
- Ace: marker, IEP PMID:15001561 | implicated, IMP PMID:20436217
- Adcyap1: marker, IEP PMID:19647005
- Adcyap1r1: marker, IEP PMID:19647005
- Adgrl1: marker, IEP PMID:12225880
- Adgrl3: marker, IEP PMID:12225880
- Adipoq (adiponectin, C1Q and collagen domain containing): implicated, IMP PMID:18098300
- Adm: marker, IEP PMID:17263982
- Adnp: implicated, IDA PMID:18414890
- Adora2a: implicated, IDA PMID:17937935
- Adrb1: implicated, IMP PMID:20451506
- Adrb2: implicated, IDA PMID:14630341; IDA PMID:18336819
- Ager: marker, IEP PMID:22217518; IEP PMID:23769041
- Agt: marker, IEP PMID:15001561
- Agtr2: implicated, IDA PMID:22920387
- Ahr: marker, IEP PMID:22079846; IEP PMID:37387514
- Aif1: marker, IEP PMID:16500929
- Akt2: implicated, IMP PMID:19084003
- Alb: marker, IEP PMID:20193666
- Aldoa: marker, IEP PMID:10395295
- Alox12: marker, IEP PMID:15518705
- Alox5 (arachidonate 5-lipoxygenase): marker, IEP PMID:14769366 | implicated, IMP PMID:19816089
- Ang: marker, IEP PMID:19666176
- Angpt1: implicated via orthology, IEA based on ANGPT1 (Hsa)
- Angpt2: implicated, IDA PMID:19672036
- Anxa1: marker, IEP PMID:17653046
- Aoc3: implicated, IMP PMID:16339390
- Apaf1: marker, IEP PMID:18205898
- Apex1: marker, IEP PMID:18373555
- Aqp4: marker, IEP PMID:20979759; IEP PMID:21718723
- Arg1: marker, IEP PMID:17023552
- Arid1b (AT-rich interaction domain 1B): implicated, IDA PMID:14633620 | marker, IEP PMID:14633620
- Asl: marker, IEP PMID:17198704
- Ass1: marker, IEP PMID:17198704
- Atg5: marker, IEP PMID:25435100
- Atp5f1d: marker, IEP PMID:24232000
- Bad: marker, IEP PMID:18347331 | implicated, IDA PMID:23643992
- Bag1: implicated, IMP PMID:12215270
- Bag3 (BAG cochaperone 3): marker, IEP PMID:12061864
- Bax: marker, IEP PMID:18083315; IEP PMID:18221257
- Bdnf: marker, IEP PMID:20554625; IEP PMID:24361987
- Becn1: marker, IEP PMID:25435100; IEP PMID:22306244; IEP PMID:25374587
- Bid: implicated, IDA PMID:19888517
- Birc5: implicated, IMP PMID:18053646 | marker, IEP PMID:18159002
- Bmp6: marker, IEP PMID:11245809
- Bmpr2: marker, IEP PMID:10996456
- Bsg: marker, IEP PMID:16029217
- Btg2: marker, IEP PMID:9712737
- C3: implicated, IDA PMID:25122638 | marker, IEP PMID:17981193
- C3ar1: implicated, IMP PMID:15159277
- C5: implicated, IDA PMID:15158333
- C5ar1: implicated, IMP PMID:15158333; IMP PMID:15159277
- Calca: implicated, IMP PMID:21181115
- Casp1: implicated, IMP PMID:17845807
- Casp12 (caspase 12): marker, IEP PMID:18273070
- Casp3: implicated, IMP PMID:18490106; IDA PMID:29568770 | marker, IEP PMID:23946597
- Casp6: marker, IEP PMID:15010362
- Casp9: marker, IEP PMID:23946597 | implicated, IDA PMID:29568770
- Cast: marker, IEP PMID:11035539
- Cat: marker, IEP PMID:20888583 | implicated, IDA PMID:19196076
- Cav1: marker, IEP PMID:17293479
- Ccl11: marker, IEP PMID:9665468
- Ccl12: implicated via orthology, IEA based on CCL2 (Hsa)
- Ccl2: marker, IEP PMID:18475188 | implicated via orthology, IEA based on CCL2 (Hsa) | implicated, IDA PMID:22611311
- Ccl5: marker, IEP PMID:15542513
- Ccn2 (cellular communication network factor 2): marker, IEP PMID:19921985
- Ccnb1: marker, IEP PMID:18278459
- Ccnd1: marker, IEP PMID:16718823
- Ccne1 (cyclin E1): marker, IEP PMID:17584601
- Ccng1: marker, IEP PMID:9698156
- Cd14: marker, IEP PMID:22493902
- Cd2ap: marker, IEP PMID:16088078
- Cd40: implicated, IMP PMID:12388354; IDA PMID:22826618
- Cd40lg: implicated, IMP PMID:12388354; IDA PMID:22826618
- Cd44: marker, IEP PMID:16786159; IEP PMID:16891795
- Cd55: marker, IEP PMID:20403613
- Cd59b: implicated, IDA PMID:10530491
- Cdc42: implicated, IDA PMID:17161586
- Cdk5: implicated, IDA PMID:25301568
- Cdk5r1: marker, IEP PMID:25301568
- Cdkn1a: marker, IEP PMID:10451498
- Cdkn1b: marker, IEP PMID:15799773
- Cfh: marker, IEP PMID:17263982
- Cldn1: marker, IEP PMID:19929946
- Cldn3: marker, IEP PMID:19929946
- Cldn4 (claudin 4): marker, IEP PMID:17375208
- Cldn5: marker, IEP PMID:19929946
- Cnr1: implicated, IMP PMID:19372445
- Creb1: marker, IEP PMID:17368520; IEP PMID:29310813
- Crhr2: implicated, IDA PMID:19429103
- Crp: marker, IEP PMID:17981193
- Csf3: implicated via orthology, IEA based on CSF3 (Hsa)
- Cspg4: marker, IEP PMID:17565360
- Ctns: implicated via orthology, IEA based on ERS1 (Sce)
- Ctsb: marker, IEP PMID:18938146
- Cx3cl1: marker, IEP PMID:19563789 | implicated, IDA PMID:18006432
- Cxcl1: marker, IEP PMID:10655268
- Cxcl10: marker, IEP PMID:18589091 | marker via orthology, IEA based on CXCL10 (Hsa)
- Cxcl12: marker, IEP PMID:18709383 | implicated, IMP PMID:27760212
- Cxcl2 (C-X-C motif chemokine ligand 2): marker, IEP PMID:10655268; IEP PMID:11580116; IEP PMID:19691980
- Cxcl6 (C-X-C motif chemokine ligand 6): marker, IEP PMID:10655268; IEP PMID:11580116
- Cxcr3: marker, IEP PMID:18589091
- Cxcr4: implicated, IMP PMID:27760212
- Cyba (cytochrome b-245 alpha chain): marker, IEP PMID:15148062
- Cybb: marker, IEP PMID:16766636
- Cyp19a1: marker, IEP PMID:21114983
- Cyp1a2: marker, IEP PMID:22079846
- Cyp2e1: marker, IEP PMID:21094789
- Cysltr1: marker, IEP PMID:18790177
- Cysltr2: marker, IEP PMID:21664436
- Dcc: marker, IEP PMID:17574219
- Dll4: marker, IEP PMID:25834117
- Dsg1: marker, IEP PMID:19500802
- Edn1 (endothelin 1): marker, IEP PMID:18722366
- Edn2: marker, IEP PMID:1479622
- Ednrb: marker, IEP PMID:18722366
- Eef2: marker, IEP PMID:15211596
- Egf: implicated via orthology, IEA based on EGF (Hsa)
- Egr1: marker, IEP PMID:16488723
- Eif2ak3 (eukaryotic translation initiation factor 2 alpha kinase 3): implicated, IDA PMID:15936177
- Eif2s1: implicated, IDA PMID:15936177
- Eno2 (enolase 2): implicated, IDA PMID:17683050
- Ep300: implicated, IDA PMID:22143029 | marker, IEP PMID:22143029
- Epas1: marker, IEP PMID:12911537
- Epha2 (Eph receptor A2): implicated, IDA PMID:16735461
- Ercc1: implicated, IMP PMID:19440222
- F2 (coagulation factor II, thrombin): implicated, IMP PMID:20705928
- F7: implicated via orthology, IEA based on F7 (Hsa)
- Fas: implicated, IDA PMID:29568770
- Faslg (Fas ligand): marker, IEP PMID:29170412
- Fgf1: implicated via orthology, IEA based on FGF1 (Hsa) | implicated, IDA PMID:19497570
- Fos: marker, IEP PMID:15121240
- Fosl1: marker, IEP PMID:15306117
- Fosl2: marker, IEP PMID:15121240
- Gapdh: marker, IEP PMID:30195603
- Gch1: marker, IEP PMID:32562786
- Gh1 (growth hormone 1): implicated via orthology, IEA based on GH1 (Hsa)
- Gja1: marker, IEP PMID:24728265
- Gjb2: marker, IEP PMID:24728265
- Glud1: marker, IEP PMID:7808037
- Gnai2: marker, IEP PMID:11367746
- Gnai3: marker, IEP PMID:11367746
- Gpt: marker, IEP PMID:16557159
- Gpx3 (glutathione peroxidase 3): implicated via orthology, IEA based on GPX3 (Hsa)
- Gria1: marker, IEP PMID:20408958
- Grik2 (glutamate ionotropic receptor kainate type subunit 2): implicated, IMP PMID:17639597
- Grik5: implicated, IMP PMID:17639597
- Grin2a: marker, IEP PMID:20350575
- Grin2b: marker, IEP PMID:20350575
- Gsr: marker, IEP PMID:24904723
- Hif1a (hypoxia inducible factor 1 subunit alpha): marker, IEP PMID:12911537 | implicated, IDA PMID:16465055; IDA PMID:23816242
- Hmgb1: marker, IEP PMID:22093738; IEP PMID:22217518 | implicated, IMP PMID:22392147
- Hmgcr: implicated, IMP PMID:18398369; IMP PMID:21724106
- Hmox1: implicated, IMP PMID:12919086; IDA PMID:16699460 | marker, IEP PMID:19362701; IEP PMID:19885035
- Hp (haptoglobin): marker, IEP PMID:11922743
- Hrh3: implicated, IDA PMID:17169356
- Hspa1b: marker, IEP PMID:10550516 | marker via orthology, IEA based on HSPA1B (Hsa)
- Hspa5: implicated, IMP PMID:22075494 | marker, IEP PMID:24463125
- Htr1b: marker, IEP PMID:12393100
- Icam1: marker, IEP PMID:12095141; IEP PMID:22079846 | implicated, IMP PMID:10666412; IMP PMID:22617707
- Ifng: marker, IEP PMID:19514843
- Il10: implicated, IDA PMID:12388354; IDA PMID:21911153 | marker, IEP PMID:19514843 | implicated via orthology, IEA based on IL10 (Hsa)
- Il13: implicated via orthology, IEA based on IL13 (Hsa) | marker, IEP PMID:18354382
- Il18: marker, IEP PMID:21289055
- Il6: implicated, IDA PMID:11959089 | marker, IEP PMID:20680426; IEP PMID:22079846
- Irf1: marker, IEP PMID:12437578
- Itga2b: implicated, IMP PMID:11705748
- Itgav: implicated, IDA PMID:15956135
- Itgb3: implicated, IMP PMID:11705748
- Jak2: implicated, IMP PMID:22777122
- Kcnj8: implicated, IDA PMID:10708603
- Kcnn4: implicated, IMP PMID:24312257
- Kdr: marker, IEP PMID:17402857
- Keap1: marker, IEP PMID:18078953
- Kit: marker, IEP PMID:20040059
- Kitlg: marker, IEP PMID:20040059
- Klk1: marker, IEP PMID:12746231
- Lbp: marker, IEP PMID:22493902
- Ldlr: marker, IEP PMID:17288738
- Lep: implicated, IDA PMID:21086559
- Lipc (lipase C, hepatic type): marker, IEP PMID:1918876
- Lonp1: implicated, IDA PMID:12082077
- Manf: marker, IEP PMID:19773801
- Map1lc3a: marker, IEP PMID:25435100
- Map2: marker, IEP PMID:21948028
- Mapk8 (mitogen-activated protein kinase 8): implicated, IDA PMID:16699462
- Mapk8ip3: implicated, IDA PMID:16805806
- Mb: implicated via orthology, IEA based on MB (Hsa)
- Mbl2: implicated via orthology, IEA based on MBL2 (Hsa)
- Met: marker, IEP PMID:17113948
- Mir21: marker, IEP PMID:30309483
- Mmp14: implicated, IDA PMID:16077081
- Mmp3: marker, IEP PMID:15099024
- Mmp9: implicated, IMP PMID:19545667
- Mpo: marker, IEP PMID:21470877
- mt-Atp6: marker, IEP PMID:20450733
- mt-Atp8: marker, IEP PMID:20450733
- mt-Cytb: marker, IEP PMID:7692737
- Mthfr: implicated via orthology, IEA based on MTHFR (Hsa)
- Mtor: implicated, IDA PMID:23985719
- Muc1: marker, IEP PMID:23977093
- Muc13: marker, IEP PMID:22768227
- Muc2: marker, IEP PMID:22768227
- Nes: marker, IEP PMID:17569338
- Nfkbia: marker, IEP PMID:22079846
- Nod2: marker, IEP PMID:20107953
- Nos1: implicated, IMP PMID:17451676
- Nos2: marker, IEP PMID:11592783; IEP PMID:14599979
- Nos3: implicated, IDA PMID:16610051
- Nox4: marker, IEP PMID:18438942
- Npy: marker, IEP PMID:18981110; IEP PMID:23622727
- Nqo1: marker, IEP PMID:28382390
- Nr1h4: marker, IEP PMID:23331901
- Oga: implicated, IMP PMID:16899550
- Oprm1: marker, IEP PMID:17360495
- Otc: marker, IEP PMID:1499453
- Oxt: implicated, IMP PMID:18403049
- Parg: implicated, IMP PMID:15791006
- Parp1: marker, IEP PMID:21850691
- Pcsk2 (proprotein convertase subtilisin/kexin type 2): marker, IEP PMID:19142196
- Pde5a: implicated, IMP PMID:19474186
- Pecam1: marker, IEP PMID:21872880 | implicated, IMP PMID:12121711
- Pf4: implicated, IDA PMID:24986443
- Pik3r1: marker, IEP PMID:19100383
- Pklr: marker, IEP PMID:17013507
- Pla2g4a: implicated, IDA PMID:1642455
- Plat: implicated, IDA PMID:15223382
- Plau: marker, IEP PMID:19663807
- Pld2: marker, IEP PMID:17024567; IEP PMID:17393174
- Pnmt: marker via orthology, IEA based on PNMT (Hsa)
- Polr2a: marker, IEP PMID:22535878
- Ppp1r15a: marker via orthology, IEA based on PPP1R15A (Hsa)
- Ppp3ca: implicated, IDA PMID:14762344
- Prkca: implicated, IMP PMID:17905752 | marker, IEP PMID:17700073
- Proc: implicated via orthology, IEA based on PROC (Hsa)
- Prss1: marker, IEP PMID:11062314
- Ptafr: implicated, IMP PMID:11139461
- Pten: implicated, IMP PMID:17239858
- Ptges: marker, IEP PMID:12431630
- Ptgs1 (prostaglandin-endoperoxide synthase 1): implicated via orthology, IEA based on PTGS1 (Hsa)
- Ptgs2 (prostaglandin-endoperoxide synthase 2): marker, IEP PMID:21394482 | implicated, IDA PMID:16247333; IMP PMID:21944479
- Ptk2: marker, IEP PMID:17620366
- Ptk2b (protein tyrosine kinase 2 beta): implicated, IDA PMID:15970382
- Rela: marker, IEP PMID:18621400; IEP PMID:22079846
- S100b: marker, IEP PMID:18840784
- Scfd1: marker, IEP PMID:9195952
- Scnn1a: implicated via orthology, IEA based on mec-4 (Cel)
- Scnn1b (sodium channel epithelial 1 subunit beta): implicated via orthology, IEA based on mec-4 (Cel)
- Scnn1g: implicated via orthology, IEA based on mec-4 (Cel)
- Sele: marker, IEP PMID:19489247
- Sell: marker, IEP PMID:19489247
- Selp: marker, IEP PMID:18521901
- Serpinc1: marker, IEP PMID:21046505
- Serpine1: implicated, IDA PMID:12717359
- Serpine2: marker, IEP PMID:8261109
- Serping1: implicated via orthology, IEA based on SERPING1 (Hsa)
- Sf1: implicated, IDA PMID:10103072
- Sftpc: implicated, IDA PMID:20560845
- Si: marker, IEP PMID:9724271
- Siah1: marker, IEP PMID:30195603
- Sigmar1: implicated, IDA PMID:16580663
- Slc2a1: marker, IEP PMID:19781384
- Slc2a3: marker, IEP PMID:19781384
- Slc30a4: marker, IEP PMID:18289514
- Slc34a1: marker, IEP PMID:15775707
- Slc6a11: marker, IEP PMID:13678673
- Slc8a1 (solute carrier family 8 member A1): marker, IEP PMID:18037393
- Slc8a2: marker, IEP PMID:18037393
- Slc8a3: marker, IEP PMID:18037393
- Slc9a1: implicated, IMP PMID:20337040
- Slco1b2: marker, IEP PMID:16858290
- Slk: marker, IEP PMID:12965890
- Socs1: marker, IEP PMID:27538408
- Socs3: implicated, IDA PMID:12437578
- Socs4: marker, IEP PMID:17880360
- Sod2: implicated via orthology, IEA based on SOD2 (Hsa) | marker, IEP PMID:15612529
- Src: marker, IEP PMID:20197063
- Stat1: marker, IEP PMID:17670769 | implicated, IDA PMID:15262323
- Stat2: marker, IEP PMID:17880360
- Stat5a: marker, IEP PMID:17880360
- Stat5b: marker, IEP PMID:17880360
- Stat6: marker, IEP PMID:17880360
- Stc1: marker, IEP PMID:15485913
- Stc2: marker, IEP PMID:15485913
- Sult1e1: marker, IEP PMID:16908442
- Tbxas1: implicated, IDA PMID:15000260; IDA PMID:8680115
- Tfam (transcription factor A, mitochondrial): implicated, IDA PMID:22266265
- Tgfbr2: marker, IEP PMID:15613744
- Th: marker via orthology, IEA based on TH (Hsa)
- Thbd: marker, IEP PMID:19461288
- Timp3: marker, IEP PMID:17551674
- Tjp1: marker, IEP PMID:19374856; IEP PMID:19929946
- Tlr2: marker, IEP PMID:15912106
- Tlr3: marker, IEP PMID:21355876
- Tlr4: marker, IEP PMID:19473433 | implicated, IMP PMID:27760212
- Tmbim6: marker, IEP PMID:18005084
- Tnf: implicated, IMP PMID:24598936 | marker, IEP PMID:18972563; IEP PMID:22079846
- Tnfrsf1a: marker, IEP PMID:17109621 | implicated, IDA PMID:14970118
- Tp53: marker, IEP PMID:18337831; IEP PMID:17661174
- Traf6: marker, IEP PMID:27538408
- Trem1: implicated, IDA PMID:18091551
- Trpc6: implicated, IDA PMID:20554625
- Trpm7: marker, IEP PMID:18395621
- Txn1: marker, IEP PMID:19128823
- Txn2: marker, IEP PMID:19128823
- Txnrd1: marker, IEP PMID:19128823; IEP PMID:19409971
- Txnrd2: marker, IEP PMID:19128823
- Vcam1: marker, IEP PMID:18813897
- Vegfc: marker, IEP PMID:18704465
- Vwf: marker, IEP PMID:10365842
- Xdh: implicated, IDA PMID:23403765 | marker, IEP PMID:23010742
- Zfp354a: marker, IEP PMID:8382778

Disease: ischemia
A vascular disease that is characterized by a restriction in blood supply to tissues.
Identifier: DOID:326
Synonyms: ischemias
Parent terms: is a vascular disease; is a Pathologic Processes
Child terms with annotated genes: limb ischemia (16); retinal ischemia (7); brain ischemia (579); Reperfusion Injury (224); Myocardial Ischemia (503)
